Organism: Homo sapiens
Source: ChEA3 tissue library, heart
Content: genes co-expressed with the factor in samples of this tissue

Co-expressed genes (300):
IGKV2D-18, GS1-304P7.1, RP3-399J4.1, FAM187B, RP11-446E9.1, CD5L, IGKV2-24, IGLV2-23, IGHV3-74, LCN10, PRELID3BP4, CICP5, TRIM64B, WIF1, CLDN9, RPS23P6, LRIT2, SLC25A31, RP5-891H21.5, OR52B3P, PABPN1L, MTATP6P26, TUBB8P11, BGLAP, OSGIN1,
MCRIP2, FAM222A, CDK2AP2, FAM167B, RP11-507J18.1, CIMAP1D, POU2AF2, RP11-395L14.13, DNAJB2, RP4-612B18.3, TUFMP1, RP11-2C24.5, ADIG, TCP10L3, SPMIP10, RP11-544A12.5, AL513523.1, AL513523.2, RP11-813P10.2, RP11-290I21.2, SAP25, RP11-330H6.5, SH2B2, GH1, LCN8,
GALR3, PRELID2P1, CEBPD, CARD18, RP11-350O14.18, RP11-321E2.5, IGLV10-54, AC093107.7, HTR3E, LCN6, TMEM81, RP11-170L3.7, DUSP26, RP11-216L13.16, RAD1P2, SLC22A24, CIMIP2C, VEGFD, CH17-224D4.1, KIR2DS1, RP11-677O4.4, RP1-56K13.6, TDRD10, RP11-216M21.4, FOXI1,
FFAR3, OR7C1, IGLV5-45, MTND2P13, PGBDF, C1orf105, ARTN, TRBV6-5, GPR153, RP11-167N4.5, HTR3D, CEBPB, RP11-803A13.1, TRIM75, LTA, AC013262.1, KIR2DL2, RHOD, PLA2G2A, KCNK7, CTD-3187F8.15, COX8C, OSBPL9P4, RP11-240E2.2, SIX6,
APOD, ATP8A2P3, OR9Q1, AC005336.4, MTCYBP22, SFTPC, CH17-60O17.7, TCF24, PCNAP1, RP11-430K21.2, FOXD4L6, BAG3, CST3, OR2AT2P, AC055733.1, CFD, TUBA3GP, RP11-644F5.15, GEMIN8P4, TUBA3E, CCNP, AC069154.4, STATH, RP11-77P16.3, PCDHB17P,
IGLC3, CT45A11P, OR13C5, SCGB1D2, RP11-356I18.1, RPL17P1, FAM131C, CTD-2521M24.13, KRTAP13-4, TRBV6-6, VN1R28P, FABP12, AC009491.2, OR13C9, OR5J7P, PWWP2B, SATL1, PGLYRP2, FAM47A, RPSAP18, RP11-12A2.1, WNT2, KLRC2, CES1P2, CPTP,
S1PR4, AC000081.2, RASGEF1C, ADRA2B, AP001331.1, RPS19BP1, STRA8, RP3-336K20__B.2, NXPH1, RP11-120I21.3, C1DP4, GLULP4, G0S2, TRAV33, IGKV2-40, RP11-161H23.8, RBMXL2, IGKV2D-40, MKNK2, ZACN, RP1-161N10.1, RP1-241P17.7, FUT7, SELENOW, RP11-744K17.3,
AP000641.1, CH507-254M2.6, NR2F6, IRX2-DT, MTCO3P5, NRTN, CBFA2T3, RP11-738O11.13, ZNF885P, PPP1R26P3, IGKV2OR2-8, DPRX, HSPB1, POU2AF3, IQCB2P, KRT74, ENDOG, MTCYBP4, ZNF285CP, NKX2-5, ADIPOR1P2, CFAP144P2, GPX3, RP11-388K12.3, PIM3,
AHCYP4, ESRRA, KRT31, CTB-31N19.2, SPDYE20P, AP000438.4, AL008723.1, RP11-1100L3.4, RP11-546B8.6, MTCYBP7, NDUFA5P10, TSPY5P, PSMA2P3, RP3-405J10.2, DNTT, GAGE10, SPR, RARRES2P1, THEM7P, RP5-1121H13.1, NUDC, SLC22A10, ADRA2C, REG3A, C11orf96,
HSPA1A, RP11-565J7.1, LSM10, IRX1, RP11-554D14.2, RP11-1267H10.4, RP11-15B17.2, CRYZP2, HIGD1AP1, CTD-2008O4.1, NPFF, TAMALIN, FAM236A, BHLHA9, MID1IP1, RP11-46I8.1, ELOBP3, RP11-108B14.4, MIA, CYP4F32P, NDUFB2, GADD45GIP1, OR11N1P, OR10J3, RP11-462H3.2,
OPALIN, IGKV1D-27, RPL5P16, RP11-309L24.6, MROH6, FTH1P19, KRT8P17, OR5AN2P, CPAMD8, MT-ND3, RP11-168A11.4, SPACDR, GAST, IGKV2D-30, ZNF705B, JUND, AC009474.1, RP11-71B7.1, VN1R87P, KRT72, MTND5P9, ABCD1P4, POM121L2, CHCHD2P4, AC004556.1,
IGHV1-46, BTBD17, TBX2, ALDOA, CTD-2228K2.2, RP4-560B9.5, ACOD1, S100P, PDXP, HSPA1B, AC000111.4, AJ239318.1, NAPRT, LGI3, BNIP3P18, GAS2L1P1, UNC93B2, RP11-119F7.6, BNIP3P20, OR2K2, RP11-430G17.1, SRD5A3P1, OFD1P5Y, CYP4F44P, CTB-167G5.7

Transcription factor: OLIG1 (oligodendrocyte transcription factor 1)
